StemCell_Ahn02_69genes
Homo sapiens, GeneSigDB

Table 1. DC-associated genes identi?ed from subtraction  microarray  and sequence analysis

Tissue: Stem Cell
Study organism: Human
Platform: Custom cDNA Array
Source paper: PMID 12176896, Table11

Genes (41):
- ACTB (actin beta)
- ALOX5AP (arachidonate 5-lipoxygenase activating protein)
- ANXA2 (annexin A2)
- ARHGDIB (Rho GDP dissociation inhibitor beta)
- AURKA (aurora kinase A)
- BCAP31 (B cell receptor associated protein 31)
- BLNK (B cell linker)
- CALM1 (calmodulin 1)
- CASC3 (CASC3 exon junction complex subunit)
- CCL17 (C-C motif chemokine ligand 17)
- CCL2 (C-C motif chemokine ligand 2)
- CD36 (CD36 molecule (CD36 blood group))
- CLEC5A (C-type lectin domain containing 5A)
- CSF2RB (colony stimulating factor 2 receptor subunit beta)
- CSTA (cystatin A)
- CYBB (cytochrome b-245 beta chain)
- CYCS (cytochrome c, somatic)
- DPYSL2 (dihydropyrimidinase like 2)
- ENO1 (enolase 1)
- FCER1A (Fc epsilon receptor Ia)
- FTL (ferritin light chain)
- GABARAP (GABA type A receptor-associated protein)
- HLA-DQA1 (major histocompatibility complex, class II, DQ alpha 1)
- HSP90AB1 (heat shock protein 90 alpha family class B member 1)
- IGSF6 (immunoglobulin superfamily member 6)
- IL2RG (interleukin 2 receptor subunit gamma)
- IRF2BP2 (interferon regulatory factor 2 binding protein 2)
- IRF4 (interferon regulatory factor 4)
- LIPA (lipase A, lysosomal acid type)
- MRC1 (mannose receptor C-type 1)
- MS4A6A (membrane spanning 4-domains A6A)
- MT-CYB (mitochondrially encoded cytochrome b)
- NCSTN (nicastrin)
- PTBP3 (polypyrimidine tract binding protein 3)
- S100B (S100 calcium binding protein B)
- SPP1 (secreted phosphoprotein 1)
- SULF2 (sulfatase 2)
- TGFBI (transforming growth factor beta induced)
- TMSB4X (thymosin beta 4 X-linked)
- TUBA1B (tubulin alpha 1b)
- TUBB (tubulin beta class I)
